# KC706

Organism: Homo sapiens
Source: DGIdb

Targets (4):
- MAPK11 (mitogen-activated protein kinase 11): TdgClinicalTrial
- MAPK12 (mitogen-activated protein kinase 12): TdgClinicalTrial
- MAPK13 (mitogen-activated protein kinase 13): TdgClinicalTrial
- MAPK14 (mitogen-activated protein kinase 14): TdgClinicalTrial
